Organism: Caenorhabditis elegans
Source: WormBase anatomy annotations

Genes expressed here (1):
- his-9 (Histone H3): WBPaper00040574

Structure: e3D
Pharyngeal epithelial cells
Identifier: WBbt:0004548
Parent terms: is a e3
